Organism: Homo sapiens
Source: Enrichr library Rare Diseases AutoRIF Gene Lists
Set type: genes associated with a disease
Resource: https://amp.pharm.mssm.edu/geneshot/

Genes (169):
HOXA3, TBX1, ASL, FMR1, MARS1, TTF2, FGFR1, GCM2, SYT17, LGALS3, TG, HHEX, TSHB, LOX, TAT, REN, MED12, NR4A3, PIP, DIO2, GLI3, NF1, PHF6, TPO, TNF,
FGF10, NR4A1, EN1, FCGBP, PSMC3IP, WNT1, DUOXA1, FGF7, GDNF, CCS, PSMD2, HES1, RHO, HOXD3, PPP2R3C, GDF9, DYRK1A, KIT, CREBBP, GNAS, CA2, USP10, PAX9, ISL1, NR5A1,
WNT2B, HOXA5, SRI, NKX2-5, CREB1, BMP15, FGF18, INVS, FGF2, KY, CDCA8, TERT, MSX1, ZFY, EN2, RET, IL1B, HOXB3, PSMA3, UBB, POLK, SLC16A2, GLI2, PSMD3, PITX2,
NKX2-1, ZNF331, TAFAZZIN, FAS, TTF1, NFKBIA, SLC26A7, MME, PTH, THRA, OLIG2, SHH, WT1, NR4A2, FGF8, EMD, NIPBL, SHBG, MTHFR, TSPO, SMARCB1, SRY, BMP4, DUOXA2, CFTR,
HP, MARCO, UST, POMC, NODAL, TSHR, SLC26A4, FOXE1, TBP, DUOX1, CITED2, IGF1, EP300, DNAJC17, ATP7B, SHOX, MAPDA, CA1, GHRH, FOXG1, SLC5A5, MAFB, SF1, JAG1, STAR,
BDNF, BAD, POR, BCR, IYD, FGF4, EPG5, NF2, PAX8, IGHD, NTN1, TRH, BCLAF1, IGFBP3, MAF, FGFR3, FES, KAT6B, GFAP, HLA-A, POLE, ANG, SFRP2, CYP27B1, PAX2,
THRB, PSMA1, ABCA3, PAX6, PRL, FZD8, WWTR1, TRAF2, HLA-B, DUOX2, FGF9, EIF2AK3, FRZB, FGFR2, IGF1R, WNT2, BRAF, TXNIP, ABR

Set: Thyroid agenesis
